GO term: sno(s)RNA-containing ribonucleoprotein complex
Species: Drosophila melanogaster
Database: Gene Ontology annotations
Description: A ribonucleoprotein complex that contains an RNA molecule of the snoRNA family and associated proteins. Many are involved in a step of processing of rRNA molecules: cleavage, 2'-O-methylation, or pseudouridylation, but other RNA types can be targets as well. The majority fall into one of two classes, box C/D type or box H/ACA type, which are conserved across eukaryotes and archaea. Other members include the telomerase RNA and the ribonuclease MRP RNA.
Identifier: GO:0005732
Parent terms: is a ribonucleoprotein complex
Child terms with annotated genes: ribonuclease MRP complex (9); box H/ACA RNP complex (4); box C/D RNP complex (6)
Aspect: cellular component
Evidence codes: IBA biological aspect of ancestor; IEA electronic annotation; ISS sequence or structural similarity

Genes annotated directly (5):
- CG10341 (uncharacterized protein): part of, IEA; ISS; IBA
- Gar1 (Gar1 ribonucleoprotein): part of, ISS
- CG13097 (uncharacterized protein): part of, IEA
- NHP2 (NHP2): part of, ISS
- CG9344 (uncharacterized protein): part of, IBA

Further genes annotated to more specific terms (17):
Rpp14b, nop5, Fib, CG10909, Nop60B, RNaseMRP:RNA, Rpp20, Nop56, Pop4, U3-55K, Nop10, Pop1, hoip, Rpp14a, Pop5, Rpp30, Rpp25
